Organism: Homo sapiens
Source: GTRD 20.06 (part 1 of 6)
Method: at least one ChIP-seq meta-cluster of the factor in the promoter, -1000 to +100 bp from the transcription start site

Bound genes (17667):
A1BG, A1BG-AS1, A2M-AS1, AAAS, AACS, AADAT, AAGAB, AAK1, AAMDC, AAMP, AANAT, AAR2, AARD, AARS1, AARS2, AARSD1, AASDH, AASDHPPT, AATF, ABALON, ABAT, ABCA1, ABCA11P, ABCA15P, ABCA17P,
ABCA2, ABCA3, ABCA5, ABCA7, ABCB10, ABCB4, ABCB6, ABCB7, ABCB8, ABCB9, ABCC1, ABCC10, ABCC12, ABCC3, ABCC4, ABCC5, ABCC6P1, ABCC6P2, ABCC8, ABCC9, ABCD1, ABCD3, ABCD4, ABCE1, ABCF1,
ABCF2, ABCF3, ABCG1, ABCG2, ABCG4, ABHD1, ABHD10, ABHD11, ABHD12, ABHD13, ABHD14A, ABHD14A-ACY1, ABHD14B, ABHD15, ABHD16A, ABHD17A, ABHD17B, ABHD17C, ABHD18, ABHD2, ABHD3, ABHD4, ABHD5, ABHD6, ABHD8,
ABI1, ABI2, ABI3, ABITRAM, ABL1, ABL2, ABLIM1, ABLIM2, ABLIM3, ABR, ABRA, ABRAXAS1, ABRAXAS2, ABT1, ABTB1, ABTB2, ABTB3, AC001226.1, AC002128.1, AC002310.2, AC002310.4, AC002347.2, AC002470.1, AC003101.2, AC003102.1,
AC003986.2, AC004156.1, AC004522.3, AC004528.1, AC004706.1, AC004771.3, AC004771.4, AC004803.1, AC004825.2, AC004839.2, AC004895.1, AC004908.2, AC005225.2, AC005229.4, AC005277.1, AC005280.1, AC005288.1, AC005324.5, AC005332.1, AC005332.4, AC005342.1, AC005486.1, AC005520.5, AC005523.1, AC005537.1,
AC005544.2, AC005586.2, AC005606.2, AC005609.2, AC005609.5, AC005614.1, AC005618.2, AC005696.1, AC005696.2, AC005722.4, AC005726.3, AC005736.2, AC005759.1, AC005779.1, AC005779.2, AC005785.1, AC005786.2, AC005920.1, AC006003.1, AC006013.1, AC006058.3, AC006157.1, AC006238.1, AC006449.6, AC006483.2,
AC006504.7, AC006538.1, AC006947.1, AC007029.1, AC007193.1, AC007193.2, AC007250.1, AC007283.1, AC007384.1, AC007405.3, AC007563.2, AC007637.1, AC007656.2, AC007663.3, AC007834.1, AC007881.3, AC007950.2, AC007993.2, AC008060.2, AC008115.1, AC008403.3, AC008406.3, AC008438.2, AC008443.4, AC008572.1,
AC008608.2, AC008622.2, AC008686.1, AC008734.2, AC008735.1, AC008735.2, AC008735.4, AC008736.2, AC008738.1, AC008750.5, AC008763.1, AC008764.6, AC008875.1, AC008897.2, AC009041.1, AC009065.1, AC009065.7, AC009093.2, AC009093.4, AC009093.6, AC009097.4, AC009118.2, AC009126.1, AC009133.2, AC009133.4,
AC009163.7, AC009309.1, AC009403.2, AC009487.1, AC009487.3, AC009495.3, AC009522.1, AC009560.1, AC009570.1, AC009720.1, AC009812.1, AC009955.3, AC009961.1, AC010198.1, AC010223.1, AC010271.2, AC010319.3, AC010325.2, AC010336.1, AC010336.3, AC010487.3, AC010504.1, AC010525.1, AC010542.5, AC010618.2,
AC010624.2, AC010632.1, AC010654.1, AC010735.2, AC010761.2, AC010761.5, AC010761.6, AC010907.2, AC010913.1, AC010973.2, AC010976.1, AC010997.2, AC010997.3, AC010997.5, AC011445.1, AC011445.2, AC011466.1, AC011466.3, AC011468.5, AC011479.2, AC011498.1, AC011510.1, AC011603.3, AC011676.1, AC011815.1,
AC011815.2, AC012150.1, AC012184.1, AC012306.2, AC012313.7, AC012313.9, AC012317.1, AC012358.3, AC012363.1, AC012368.1, AC012485.1, AC012508.2, AC012513.1, AC012531.1, AC012615.1, AC012676.3, AC013394.1, AC013451.2, AC013472.3, AC013565.3, AC015660.3, AC015712.1, AC015726.2, AC015795.1, AC015802.1,
AC015802.4, AC015813.1, AC015813.4, AC015849.2, AC015849.4, AC015871.4, AC015912.3, AC015917.2, AC015936.2, AC015977.2, AC016027.1, AC016027.3, AC016168.1, AC016257.1, AC016396.2, AC016405.2, AC016588.1, AC016700.3, AC016735.1, AC016738.1, AC016747.3, AC016773.1, AC016876.3, AC016957.2, AC017083.1,
AC017100.1, AC018358.1, AC018521.2, AC018521.3, AC018529.1, AC018558.1, AC018648.1, AC018653.1, AC018730.1, AC018755.1, AC018926.2, AC019103.1, AC019118.2, AC019131.1, AC019254.1, AC019257.2, AC020558.1, AC020659.2, AC020765.2, AC020907.4, AC020910.5, AC020922.4, AC020928.2, AC020934.2, AC020978.4,
AC021016.3, AC021188.1, AC021491.1, AC021549.1, AC021739.2, AC022007.1, AC022034.4, AC022098.2, AC022098.4, AC022113.1, AC022144.1, AC022146.2, AC022154.1, AC022201.2, AC022364.1, AC022400.2, AC022509.3, AC022613.2, AC022784.3, AC022784.6, AC022916.1, AC023137.1, AC023310.4, AC023509.3, AC023790.2,
AC024267.6, AC024575.1, AC024651.2, AC024884.2, AC025048.1, AC025171.5, AC025262.1, AC025283.2, AC025287.2, AC025442.1, AC025580.3, AC025766.1, AC026191.1, AC026202.2, AC026336.3, AC026458.2, AC026469.1, AC026691.1, AC026785.3, AC026803.2, AC026954.3, AC027031.2, AC027449.1, AC027451.1, AC027601.3,
AC027644.3, AC027682.2, AC027682.3, AC027682.6, AC034102.3, AC034102.6, AC034102.7, AC034198.2, AC040174.1, AC040914.1, AC040934.1, AC040977.1, AC048341.2, AC051619.6, AC051619.8, AC051649.1, AC053503.5, AC055811.3, AC063948.1, AC063976.1, AC064801.1, AC064805.1, AC064807.3, AC064834.1, AC064836.3,
AC067750.1, AC067930.1, AC067960.1, AC068025.1, AC068205.1, AC068205.2, AC068389.2, AC068418.1, AC068446.2, AC068473.5, AC068580.1, AC068724.1, AC068831.6, AC068987.2, AC069148.1, AC069185.1, AC069213.1, AC069285.2, AC073046.1, AC073050.1, AC073263.1, AC073263.2, AC073314.1, AC073389.1, AC073389.3,
AC073508.3, AC073842.2, AC073957.1, AC074032.1, AC074044.1, AC074050.2, AC074099.1, AC074194.1, AC074212.1, AC074389.3, AC078802.1, AC078846.1, AC078850.2, AC078909.1, AC078929.1, AC079174.1, AC079305.1, AC079305.3, AC079313.2, AC079384.1, AC079447.1, AC079610.1, AC079834.2, AC079949.1, AC079949.2,
AC080013.5, AC080188.1, AC083841.3, AC083843.2, AC083880.1, AC084018.1, AC084018.2, AC084082.1, AC084125.1, AC084809.1, AC087239.1, AC087276.2, AC087289.1, AC087289.2, AC087289.5, AC087388.1, AC087481.3, AC087612.1, AC087623.2, AC087749.2, AC087752.3, AC090115.1, AC090360.1, AC090527.3, AC090607.5,
AC090826.2, AC090844.2, AC090912.1, AC091045.1, AC091133.3, AC091212.1, AC091271.1, AC091564.6, AC091965.1, AC092117.1, AC092119.3, AC092143.2, AC092171.2, AC092171.4, AC092265.1, AC092279.1, AC092295.1, AC092468.1, AC092535.4, AC092667.1, AC092720.1, AC092807.3, AC092916.1, AC092944.1, AC093152.1,
AC093249.2, AC093503.1, AC093503.2, AC093512.1, AC093620.1, AC093702.1, AC093904.1, AC096649.1, AC096920.1, AC097358.2, AC097372.1, AC097532.2, AC097639.1, AC098614.1, AC098828.2, AC098850.2, AC098934.4, AC099343.2, AC099524.1, AC099786.3, AC099811.5, AC100778.3, AC100791.3, AC100793.2, AC100835.1,
AC103702.1, AC103724.3, AC103952.1, AC104123.1, AC104187.1, AC104365.3, AC104472.1, AC104506.1, AC104534.1, AC104564.2, AC104564.3, AC104662.2, AC104964.2, AC105020.6, AC105046.1, AC105137.2, AC105935.1, AC106028.2, AC106739.1, AC106795.3, AC106886.3, AC107373.2, AC107980.1, AC108002.1, AC108134.2,
AC108142.1, AC108488.1, AC110285.2, AC110285.5, AC110285.6, AC110769.2, AC112219.2, AC112220.2, AC112236.2, AC112907.1, AC112907.3, AC113189.1, AC113398.2, AC114271.1, AC114488.3, AC114489.1, AC114730.1, AC114803.1, AC114956.1, AC114956.3, AC115618.1, AC115618.2, AC115989.1, AC116021.1, AC116025.2,
AC116036.2, AC116351.2, AC117394.2, AC118553.1, AC118755.2, AC120024.1, AC120498.9, AC121338.2, AC121757.1, AC121761.2, AC122138.1, AC123768.2, AC124276.1, AC124283.3, AC125494.1, AC126175.2, AC126696.1, AC126763.1, AC126773.6, AC127002.2, AC127537.1, AC128687.2, AC128709.1, AC130343.2, AC131159.1,
AC131212.1, AC131235.3, AC132872.1, AC132872.2, AC133550.3, AC133552.5, AC133919.1, AC133919.2, AC134043.2, AC134349.1, AC134682.1, AC134772.1, AC135048.3, AC135050.5, AC135178.2, AC135178.4, AC136618.1, AC137590.1, AC137590.2, AC137630.3, AC137834.2, AC138207.4, AC138230.1, AC138466.1, AC138512.1,
AC138811.1, AC138932.2, AC139149.1, AC139491.3, AC139493.2, AC139530.1, AC139887.1, AC140725.1, AC142472.1, AC144450.1, AC144831.1, AC144836.1, AC145207.2, AC145285.3, AC145285.6, AC147067.1, AC211433.2, AC211476.2, AC231533.1, AC233280.1, AC233992.3, AC239799.1, AC239800.2, AC242426.2, AC242426.3,
AC243547.2, AC243571.2, AC243585.2, AC243829.1, AC244453.2, AC245014.1, AC245014.3, AC245041.2, AC245052.1, AC245140.2, AC246680.1, AC246785.3, AC254629.1, AC254633.1, ACAA1, ACAA2, ACACA, ACACB, ACAD10, ACAD11, ACAD8, ACAD9, ACADL, ACADM, ACADS,
ACADSB, ACADVL, ACAN, ACAP1, ACAP2, ACAP3, ACAT1, ACAT2, ACBD3, ACBD4, ACBD5, ACBD7, ACCS, ACD, ACER2, ACER3, ACHE, ACIN1, ACKR2, ACKR3, ACKR5, ACLY, ACO1, ACO2, ACOT1,
ACOT11, ACOT13, ACOT2, ACOT7, ACOT8, ACOT9, ACOX1, ACOX2, ACOX3, ACP1, ACP2, ACP6, ACP7, ACRP1, ACSBG1, ACSF2, ACSF3, ACSL1, ACSL3, ACSL4, ACSS1, ACSS2, ACSS3, ACTB, ACTBP14,
ACTG1, ACTG1P14, ACTG1P25, ACTG2, ACTL6A, ACTL6B, ACTL8, ACTMAP, ACTN1, ACTN1-DT, ACTN2, ACTN3, ACTN4, ACTR10, ACTR1A, ACTR1B, ACTR2, ACTR3, ACTR3B, ACTR5, ACTR6, ACTR8, ACVR1, ACVR1B, ACVR1C,
ACVR2A, ACVR2B, ACVR2B-AS1, ACY1, ACY3, ACYP1, ACYP2, AD000671.3, ADA, ADAM10, ADAM11, ADAM15, ADAM17, ADAM19, ADAM22, ADAM23, ADAM29, ADAM32, ADAM9, ADAMTS10, ADAMTS12, ADAMTS14, ADAMTS15, ADAMTS18, ADAMTS3,
ADAMTS6, ADAMTS7, ADAMTS7P1, ADAMTS9, ADAMTSL1, ADAMTSL3, ADAMTSL4, ADAMTSL5, ADAP2, ADAR, ADARB1, ADARB2, ADAT1, ADAT2, ADAT3, ADCK1, ADCK2, ADCK5, ADCY1, ADCY10P1, ADCY3, ADCY4, ADCY5, ADCY6, ADCY6-DT,
ADCY7, ADCY9, ADD1, ADD2, ADD3, ADD3-AS1, ADGB, ADGB-DT, ADGRA2, ADGRA3, ADGRA3P1, ADGRB2, ADGRB3, ADGRD1, ADGRE2, ADGRE3, ADGRE5, ADGRF3, ADGRG1, ADGRG2, ADGRG4, ADGRG6, ADGRL1, ADGRL1-AS1, ADGRL2,
ADGRL4, ADGRV1, ADH5, ADHFE1, ADI1, ADIG, ADIPOR1, ADIPOR2, ADISSP, ADK, ADM, ADNP, ADNP-AS1, ADNP2, ADO, ADORA1, ADPGK, ADPRH, ADPRHL1, ADPRM, ADPRS, ADRA1B, ADRA1D, ADRA2A, ADRA2B,
ADRA2C, ADRB1, ADRM1, ADSL, ADSS1, AEBP1, AEBP2, AEN, AF067845.1, AF106564.1, AF111167.1, AF129408.1, AF213884.3, AFAP1, AFAP1L1, AFAP1L2, AFDN, AFF1, AFF3, AFF4, AFF4-DT, AFG1L, AFG2A, AFG2B, AFG3L1P,
AFG3L2, AFMID, AFTPH, AGA, AGAP1, AGAP2, AGAP2-AS1, AGAP3, AGBL1, AGBL2, AGBL3, AGBL4, AGBL5, AGBL5-AS1, AGER, AGFG1, AGFG2, AGGF1, AGK, AGK-DT, AGL, AGMO, AGO1, AGO2, AGO3,
AGO4, AGPAT1, AGPAT2, AGPAT3, AGPAT5, AGPS, AGPS-DT, AGR2, AGRN, AGTPBP1, AGTR1, AGTRAP, AHCTF1, AHCY, AHCYL1, AHCYL2, AHDC1, AHI1, AHI1-DT, AHNAK, AHNAK2, AHR, AHRR, AHSA1, AHSA2P,
AIDA, AIFM1, AIFM2, AIG1, AIMP1, AIMP2, AIP, AIPL1, AIRIM, AJ003147.1, AJ003147.2, AJ009632.2, AJM1, AJUBA, AK1, AK2, AK3, AK4, AK5, AK6, AK7, AK8, AK9, AKAIN1, AKAP1,
AKAP1-DT, AKAP10, AKAP11, AKAP12, AKAP13, AKAP17A, AKAP19, AKAP2, AKAP3, AKAP5, AKAP7, AKAP8, AKAP8L, AKAP9, AKIP1, AKIRIN1, AKIRIN2, AKNAD1, AKR1A1, AKR1B1, AKR1B10, AKR1B15, AKR1C1, AKR1D1, AKR1E2,
AKR7A2, AKT1, AKT1S1, AKT2, AKT3, AKTIP, AL008635.1, AL008718.2, AL020996.1, AL020997.2, AL021707.6, AL021878.2, AL022157.1, AL022313.2, AL023803.3, AL023806.1, AL023881.1, AL031432.3, AL031665.2, AL031716.1, AL031775.1, AL031848.2, AL033528.2, AL034428.1, AL034548.1,
AL035250.2, AL035420.3, AL035427.1, AL035701.1, AL049597.2, AL049780.2, AL049796.1, AL049870.3, AL049874.3, AL080276.2, AL109614.1, AL109811.4, AL109837.2, AL109945.1, AL109954.1, AL109976.1, AL110504.1, AL117332.1, AL117335.1, AL117379.1, AL118558.3, AL121578.3, AL121672.1, AL121761.1, AL121820.2,
AL121906.1, AL121944.1, AL121987.1, AL132712.1, AL132765.2, AL132857.1, AL133163.2, AL133387.1, AL133396.2, AL133406.3, AL133551.1, AL135905.1, AL135960.1, AL136131.3, AL136295.2, AL136301.1, AL136307.1, AL136309.4, AL136982.7, AL137009.1, AL137024.1, AL137026.1, AL137060.3, AL137798.1, AL137802.2,
AL137856.1, AL138762.1, AL138767.1, AL138831.1, AL138831.2, AL138885.2, AL138895.1, AL138966.2, AL139035.1, AL139099.4, AL139123.1, AL139246.1, AL139246.5, AL139286.2, AL139287.1, AL139288.1, AL139384.2, AL139412.1, AL139424.1, AL157400.5, AL157813.1, AL157888.1, AL157904.1, AL158151.3, AL158152.2,
AL158211.3, AL158835.2, AL160291.1, AL160313.1, AL160408.4, AL161645.1, AL161668.1, AL161669.3, AL161729.1, AL161756.1, AL161785.3, AL161937.1, AL162171.1, AL162231.2, AL162311.3, AL162386.2, AL162412.1, AL162595.2, AL162713.1, AL163953.1, AL352984.1, AL353622.2, AL353708.1, AL353708.3, AL353732.1,
AL353771.1, AL353801.3, AL353803.4, AL354707.1, AL354811.1, AL354813.1, AL354892.1, AL354919.2, AL355001.2, AL355075.4, AL355297.3, AL355472.2, AL355490.2, AL356441.1, AL356488.2, AL356652.1, AL357078.1, AL357314.1, AL357673.2, AL358472.4, AL358473.1, AL358933.1, AL359182.1, AL359317.1, AL359397.1,
AL359532.1, AL359710.1, AL359711.2, AL359878.1, AL360012.1, AL360182.2, AL365295.1, AL365330.1, AL365356.4, AL365436.2, AL390860.1, AL391069.3, AL391262.1, AL391834.2, AL392046.1, AL392172.1, AL442128.2, AL445490.1, AL445584.2, AL445645.1, AL445647.1, AL445685.1, AL449266.1, AL450344.3, AL450992.1,
AL451085.1, AL512488.1, AL512598.1, AL512604.3, AL512625.2, AL513211.1, AL513320.1, AL583722.1, AL583722.2, AL589843.1, AL590560.2, AL590714.1, AL590787.1, AL590822.1, AL591623.1, AL591845.1, AL591895.1, AL592071.1, AL592146.1, AL592295.4, AL592464.2, AL592494.2, AL596094.1, AL627171.1, AL645608.1,
AL645608.2, AL645924.1, AL645939.4, AL645941.1, AL645941.3, AL663074.1, AL672277.1, AL691403.2, AL691432.2, AL691482.3, AL731577.2, AL732314.6, AL772202.1, ALAD, ALAS1, ALCAM, ALDH16A1, ALDH18A1, ALDH1A1, ALDH1A2, ALDH1A3, ALDH1A3-AS1, ALDH1B1, ALDH1L1, ALDH1L2,
ALDH2, ALDH3A1, ALDH3A2, ALDH3B1, ALDH3B2, ALDH4A1, ALDH6A1, ALDH7A1, ALDH9A1, ALDOA, ALDOC, ALG1, ALG10, ALG10B, ALG11, ALG12, ALG13, ALG14, ALG1L9P, ALG2, ALG3, ALG5, ALG6, ALG8, ALG9,
ALK, ALKAL1, ALKBH1, ALKBH2, ALKBH3, ALKBH4, ALKBH5, ALKBH6, ALKBH7, ALMS1, ALOX12, ALOX12P2, ALOX15, ALOX5, ALOXE3, ALPK3, ALPL, ALS2, ALS2CL, ALX1, ALYREF, AMACR, AMBP, AMBRA1, AMD1,
AMDHD1, AMDHD2, AMER1, AMFR, AMIGO1, AMIGO2, AMIGO3, AMMECR1, AMMECR1L, AMN, AMN1, AMN1-AS1, AMOT, AMOTL1, AMOTL2, AMPD2, AMPD3, AMPH, AMT, AMZ2, AMZ2P1, ANAPC1, ANAPC10, ANAPC11, ANAPC13,
ANAPC15, ANAPC16, ANAPC2, ANAPC4, ANAPC5, ANAPC7, ANG, ANGEL1, ANGEL2, ANGPTL4, ANGPTL6, ANK1, ANK2, ANK3, ANKAR, ANKDD1A, ANKEF1, ANKFY1, ANKH, ANKHD1, ANKHD1-DT, ANKHD1-EIF4EBP3, ANKIB1, ANKLE2, ANKMY1,
ANKMY2, ANKRA2, ANKRD10, ANKRD11, ANKRD11-AS2, ANKRD12, ANKRD13A, ANKRD13B, ANKRD13C, ANKRD13C-DT, ANKRD13D, ANKRD16, ANKRD17, ANKRD17-DT, ANKRD18B, ANKRD2, ANKRD20A11P, ANKRD20A3P, ANKRD20A5P, ANKRD23, ANKRD24, ANKRD26, ANKRD27, ANKRD28, ANKRD29,
ANKRD31, ANKRD33, ANKRD33B, ANKRD33BP1, ANKRD34A, ANKRD34C-AS1, ANKRD35, ANKRD36, ANKRD36B, ANKRD36C, ANKRD37, ANKRD39, ANKRD40, ANKRD40CL, ANKRD42, ANKRD42-DT, ANKRD44, ANKRD45, ANKRD46, ANKRD49, ANKRD50, ANKRD52, ANKRD53, ANKRD54, ANKRD6,
ANKRD7, ANKRD9, ANKS1A, ANKS1B, ANKS3, ANKS6, ANKUB1, ANKZF1, ANLN, ANO10, ANO2, ANO4, ANO6, ANO7, ANO8, ANP32A, ANP32B, ANP32BP1, ANP32E, ANPEP, ANTKMT, ANTXR1, ANTXR2, ANXA11, ANXA2,
ANXA2R, ANXA2R-AS1, ANXA3, ANXA4, ANXA5, ANXA6, ANXA7, ANXA8, ANXA8L1, ANXA9, AOPEP, AP000347.2, AP000350.5, AP000547.3, AP000640.1, AP000692.2, AP000757.2, AP000769.2, AP000781.1, AP000879.2, AP000892.1, AP000894.4, AP000911.1, AP000936.1, AP001025.1,
AP001046.1, AP001062.2, AP001107.2, AP001107.3, AP001107.5, AP001160.2, AP001160.3, AP001178.1, AP001266.2, AP001267.1, AP001267.2, AP001269.4, AP001412.1, AP001432.1, AP001437.1, AP001453.1, AP001458.1, AP001496.2, AP001619.1, AP001893.3, AP001972.4, AP002433.1, AP002478.2, AP003068.1, AP003096.1,
AP003119.1, AP003119.3, AP003306.2, AP003419.2, AP003419.3, AP003559.1, AP003717.1, AP003900.1, AP004609.1, AP004609.3, AP005137.2, AP005264.1, AP005329.3, AP006248.4, AP006287.2, AP006621.1, AP006621.4, AP006623.1, AP1AR, AP1B1, AP1G1, AP1G2, AP1M1, AP1M2, AP1S1,
AP1S2, AP1S3, AP2A1, AP2A2, AP2B1, AP2M1, AP2S1, AP3B1, AP3B2, AP3D1, AP3M1, AP3M2, AP3S1, AP3S2, AP4B1, AP4E1, AP4M1, AP4S1, AP5B1, AP5M1, AP5S1, AP5Z1, APAF1, APBA1, APBA2,
APBA3, APBB1, APBB1IP, APBB2, APBB3, APC, APC2, APCDD1, APEH, APEX1, APEX2, APH1A, APH1B, API5, APIP, APLF, APLP1, APLP2, APMAP, APOB, APOBEC3B, APOBEC3C, APOBEC3D, APOBEC3G, APOC4,
APOLD1, APOLTP, APOO, APOOL, APP, APP-DT, APPBP2, APPL1, APPL2, APRT, APTR, APTX, AQP11, AQP3, AQP4, AQP7, AQR, AR, ARAF, ARAP1, ARAP2, ARAP3, ARB2A, ARC, ARCN1,
AREG, AREL1, ARF1, ARF3, ARF4, ARF5, ARF6, ARFGAP1, ARFGAP2, ARFGAP3, ARFGEF1, ARFGEF1-DT, ARFGEF2, ARFGEF3, ARFIP1, ARFIP2, ARFRP1, ARG2, ARGLU1, ARHGAP1, ARHGAP10, ARHGAP11A, ARHGAP11B-DT, ARHGAP12, ARHGAP17,
ARHGAP18, ARHGAP19, ARHGAP20, ARHGAP21, ARHGAP23, ARHGAP24, ARHGAP25, ARHGAP26, ARHGAP27, ARHGAP28, ARHGAP29, ARHGAP29-AS1, ARHGAP30, ARHGAP31, ARHGAP31-AS1, ARHGAP32, ARHGAP33, ARHGAP35, ARHGAP39, ARHGAP4, ARHGAP40, ARHGAP42, ARHGAP42P3, ARHGAP44, ARHGAP5,
ARHGAP8, ARHGDIA, ARHGDIG, ARHGEF1, ARHGEF10, ARHGEF10L, ARHGEF11, ARHGEF12, ARHGEF15, ARHGEF17, ARHGEF17-AS1, ARHGEF18, ARHGEF19, ARHGEF2, ARHGEF2-AS2, ARHGEF25, ARHGEF26, ARHGEF26-AS1, ARHGEF28, ARHGEF3, ARHGEF37, ARHGEF39, ARHGEF4, ARHGEF4-AS1, ARHGEF40,
ARHGEF6, ARHGEF7, ARHGEF9, ARID1A, ARID1B, ARID2, ARID3A, ARID3B, ARID3C, ARID4A, ARID4B, ARID5A, ARID5B, ARIH1, ARIH2, ARK2N, ARL1, ARL13B, ARL14EP, ARL15, ARL16, ARL2, ARL2-SNX15, ARL2BP, ARL3,
ARL4A, ARL4C, ARL4D, ARL5A, ARL5B, ARL6, ARL6IP1, ARL6IP4, ARL6IP5, ARL6IP6, ARL8A, ARL8B, ARMC1, ARMC10, ARMC2, ARMC3, ARMC5, ARMC6, ARMC7, ARMC8, ARMC9, ARMCX3, ARMCX4, ARMCX5, ARMCX5-GPRASP2,
ARMCX6, ARMH1, ARMH3, ARMH4, ARNT, ARNT2, ARNT2-DT, ARPC1A, ARPC1B, ARPC2, ARPC3, ARPC4, ARPC4-TTLL3, ARPC5, ARPC5L, ARPIN, ARPIN-AP3S2, ARPP19, ARPP21, ARRB1, ARRB2, ARRDC1, ARRDC1-AS1, ARRDC2, ARRDC3,
ARRDC3-AS1, ARRDC4, ARSA, ARSD, ARSJ, ARSK, ART5, ARV1, ARVCF, ARX, AS3MT, ASAH1, ASAH2B, ASAP1, ASAP2, ASAP3, ASB1, ASB13, ASB16, ASB16-AS1, ASB6, ASB7, ASB8, ASCC1, ASCC2,
ASCC3, ASCL5, ASF1A, ASF1B, ASGR2, ASH1L, ASH2L, ASIC1, ASIC3, ASIC4, ASL, ASNS, ASNSD1, ASPA, ASPG, ASPH, ASPHD1, ASPHD2, ASPM, ASPNAT, ASPSCR1, ASRGL1, ASS1, ASS1P12, ASTE1,
ASTN2, ASXL1, ASXL2, ASXL3, ASZ1, ATAD1, ATAD2, ATAD2B, ATAD3A, ATAD5, ATAT1, ATE1, ATF1, ATF2, ATF3, ATF4, ATF5, ATF6, ATF6-DT, ATF6B, ATF7, ATF7-NPFF, ATF7IP, ATF7IP2, ATG10,
ATG101, ATG12, ATG13, ATG14, ATG16L1, ATG16L2, ATG2A, ATG3, ATG4A, ATG4B, ATG4C, ATG4D, ATG5, ATG7, ATG9A, ATIC, ATL1, ATL2, ATL3, ATM, ATMIN, ATN1, ATOH1, ATOSA, ATOSB,
ATOX1, ATP10A, ATP10D, ATP11A, ATP11B, ATP11C, ATP13A1, ATP13A2, ATP13A3, ATP13A4, ATP1A1, ATP1A1-AS1, ATP1B1, ATP1B2, ATP1B3, ATP23, ATP2A1, ATP2A1-AS1, ATP2A2, ATP2A3, ATP2B1, ATP2B1-AS1, ATP2B4, ATP2C1, ATP4A,
ATP5F1A, ATP5F1B, ATP5F1C, ATP5F1D, ATP5F1E, ATP5IF1, ATP5MC1, ATP5MC2, ATP5MC3, ATP5ME, ATP5MF, ATP5MF-PTCD1, ATP5MG, ATP5MJ, ATP5MK, ATP5PB, ATP5PD, ATP5PF, ATP5PO, ATP6AP1, ATP6AP1-DT, ATP6AP2, ATP6V0A1, ATP6V0A2, ATP6V0B,
ATP6V0C, ATP6V0D1, ATP6V0D1-DT, ATP6V0E1, ATP6V0E2, ATP6V0E2-AS1, ATP6V1A, ATP6V1B1-AS1, ATP6V1B2, ATP6V1C1, ATP6V1C2, ATP6V1D, ATP6V1E1, ATP6V1E2, ATP6V1F, ATP6V1G1, ATP6V1G2, ATP6V1G2-DDX39B, ATP6V1H, ATP7A, ATP7B, ATP8A1, ATP8B1, ATP8B1-AS1, ATP8B2,
ATP8B3, ATP8B5P, ATP9A, ATP9B, ATPAF1, ATPAF2, ATPSCKMT, ATR, ATRAID, ATRN, ATRNL1, ATRX, ATXN1, ATXN10, ATXN1L, ATXN2, ATXN2-AS, ATXN2L, ATXN3, ATXN7, ATXN7L1, ATXN7L2, ATXN7L3, ATXN7L3B, AUH,
AUNIP, AUP1, AURKA, AURKAIP1, AURKB, AUTS2, AVEN, AVL9, AVPI1, AVPR1B, AVPR1B-DT, AWAT2, AXDND1, AXIN1, AXL, AZI2, AZIN1, AZIN2, AZU1, B2M, B3GALNT1, B3GALNT2, B3GALT4, B3GALT6, B3GALT9,
B3GAT3, B3GLCT, B3GNT2, B3GNT3, B3GNT4, B3GNT5, B3GNT8, B3GNT9, B4GALNT1, B4GALNT4, B4GALT1, B4GALT2, B4GALT3, B4GALT4, B4GALT5, B4GALT6, B4GALT7, B4GAT1, B4GAT1-DT, B9D1, B9D2, BABAM1, BABAM2, BACC1, BACE1,
BACE2, BACH2, BAD, BAG1, BAG2, BAG3, BAG4, BAG5, BAG6, BAHCC1, BAHD1, BAIAP2, BAIAP2-DT, BAIAP2L1, BAIAP3, BAK1, BAMBI, BANF1, BANF2, BANK1, BANP, BAP1, BARD1, BARHL1, BASP1,
BASP1-AS1, BATF3, BAX, BAZ1A, BAZ1A-AS1, BAZ1B, BAZ2A, BAZ2B, BBC3, BBIP1, BBLN, BBOF1, BBS1, BBS10, BBS12, BBS2, BBS4, BBS5, BBS7, BBS7-DT, BBS9, BBX, BCAM, BCAN-AS2, BCAP29,
BCAP31, BCAR1, BCAR3, BCAS1, BCAS2, BCAS3, BCAS4, BCAT1, BCAT2, BCCIP, BCDIN3D, BCDIN3D-AS1, BCKDHA, BCKDHB, BCKDK, BCL10, BCL11B, BCL2, BCL2L1, BCL2L11, BCL2L12, BCL2L13, BCL2L2, BCL2L2-PABPN1, BCL3,
BCL6, BCL6B, BCL7A, BCL7B, BCL7C, BCL9, BCL9L, BCLAF1, BCOR, BCORL1, BCR, BCRP2, BCRP8, BCS1L, BDH1, BDKRB1, BDKRB2, BDNF, BDNF-AS, BDP1, BEAN1, BECN1, BEGAIN, BEND3, BEND4,
BEND6, BEND7, BEST3, BET1, BET1L, BEX2, BEX3, BEX4, BFAR, BFSP1, BFSP2, BHLHA15, BHLHE22-AS1, BHLHE40, BHLHE40-AS1, BHLHE41, BHMT2, BICC1, BICD1, BICD2, BICDL1, BICRA, BICRA-AS2, BICRAL, BID,
BIK, BIN1, BIN2, BIN3, BIRC2, BIRC3, BIRC5, BIRC6, BIVM, BKGD, BLCAP, BLM, BLMH, BLNK, BLOC1S1, BLOC1S2, BLOC1S3, BLOC1S5, BLOC1S5-TXNDC5, BLOC1S6, BLTP1, BLTP2, BLTP3A, BLTP3B, BLTP3B-DT,
BLVRA, BLVRB, BLZF1, BMAL1, BMAL2, BMERB1, BMF, BMI1, BMP1, BMP2, BMP2K, BMP2K-DT, BMP4, BMP6, BMP8A, BMP8B, BMPER, BMPR1A, BMPR1B, BMPR2, BMS1, BMS1P4, BMS1P4-AGAP5, BNC2, BNIP1,
BNIP2, BNIP3, BNIP3L, BOC, BOD1, BOD1L1, BOK, BOLA1, BOLA2B, BOLA2P3, BOLA3, BOLA3-DT, BOLL, BOP1, BORA, BORCS5, BORCS7, BORCS8, BPGM, BPHL, BPIFB5P, BPNT1, BPNT2, BPTF, BRAF,
BRAP, BRAT1, BRCA1, BRCA2, BRCC3, BRD1, BRD10, BRD2, BRD3, BRD3OS, BRD4, BRD7, BRD7P2, BRD8, BRD9, BRDT, BRF1, BRF2, BRI3, BRI3BP, BRICD5, BRINP1, BRINP2, BRINP3, BRINP3-DT,
BRIP1, BRIX1, BRK1, BRME1, BRMS1, BRMS1L, BROX, BRPF1, BRPF3, BRSK1, BRSK2, BRWD1, BRWD1P3, BRWD3, BSCL2, BSDC1, BSG, BSN, BSN-DT, BSPRY, BST1, BSX, BTAF1, BTBD1, BTBD10,
BTBD16, BTBD19, BTBD2, BTBD3, BTBD6, BTBD7, BTBD8, BTBD9, BTD, BTF3, BTF3L4, BTG1, BTG2, BTG2-DT, BTG3, BTG4, BTK, BTN2A2, BTN2A3P, BTNL12P, BTNL9, BTRC, BUB1, BUB1B, BUB3,
BUD13, BUD13-DT, BUD23, BUD31, BX255925.1, BX284668.6, BX323046.1, BYSL, BZW1, BZW1-AS1, BZW2, C10orf105, C10orf143, C10orf67, C10orf67-AS1, C10orf88B, C10orf90, C10orf95-AS1, C11orf16, C11orf24, C11orf58, C11orf65, C11orf68, C11orf71, C11orf86,
C11orf91, C11orf96, C11orf98, C12orf42, C12orf43, C12orf56, C12orf57, C12orf60, C12orf75, C12orf76, C14orf119, C14orf132, C14orf93, C15orf40, C15orf61, C16orf46, C16orf86, C16orf95, C16orf95-DT, C17orf100, C17orf113, C17orf114, C17orf58, C17orf67, C17orf75,
C18orf32, C18orf54, C19orf12, C19orf25, C19orf38, C19orf44, C19orf47, C19orf48P, C19orf53, C19orf67, C19orf73, C19orf81, C1D, C1GALT1, C1GALT1C1, C1GALT1C1L, C1GALT1P3, C1orf105, C1orf122, C1orf159, C1orf167, C1orf174, C1orf198, C1orf21, C1orf21-DT,
C1orf216, C1orf220, C1orf35, C1orf50, C1orf52, C1orf53, C1orf56, C1orf74, C1QBP, C1QL1, C1QL2, C1QL4, C1QTNF1, C1QTNF1-AS1, C1QTNF2, C1QTNF6, C1RL, C1RL-AS1, C1S, C2, C20orf96, C21orf58, C21orf91, C22orf23, C22orf39,
C22orf46P, C2CD2, C2CD2L, C2CD3, C2CD4A, C2CD4C, C2CD5, C2orf15, C2orf42, C2orf48, C2orf68, C2orf69, C2orf72, C2orf76, C2orf78, C2orf92, C3, C3orf18, C3orf38, C3orf52, C3orf62, C3orf80, C4orf33, C4orf36, C4orf46,
C5orf15, C5orf22, C5orf24, C5orf34, C5orf47, C5orf63, C6orf120, C6orf136, C6orf141, C6orf47, C6orf52, C6orf58, C6orf62, C7orf25, C7orf57, C8G, C8orf33, C8orf34, C8orf34-AS1, C8orf44, C8orf48, C8orf58, C8orf76, C8orf82, C8orf88,
C9, C9orf163, C9orf40, C9orf43, C9orf72, C9orf78, C9orf85, CA11, CA12, CA13, CA5B, CA5BP1, CA8, CA9, CAAP1, CAB39, CAB39L, CAB39P1, CABCOCO1, CABIN1, CABLES1, CABLES2, CABP1, CABP1-DT, CABYR,
CACFD1, CACHD1, CACNA1A, CACNA1B, CACNA1D, CACNA1G, CACNA1G-AS1, CACNA1H, CACNA2D1, CACNA2D2, CACNA2D4, CACNB1, CACNB3, CACNB4, CACNG2, CACNG5, CACNG6, CACNG7, CACNG8, CACTIN, CACUL1, CACYBP, CAD, CADM1, CADM2,
CADM4, CAGE1, CALB1, CALB2, CALCA, CALCB, CALCOCO1, CALCR, CALD1, CALM1, CALM2, CALM3, CALML4, CALR, CALR3, CALU, CAMK1, CAMK1D, CAMK2A, CAMK2B, CAMK2D, CAMK2G, CAMK2N1, CAMKK1, CAMKK2,
CAMKMT, CAMKV, CAMLG, CAMSAP1, CAMSAP2, CAMSAP3, CAMTA1, CAMTA2, CAND1, CAND2, CANT1, CANX, CAP1, CAP1P2, CAP2, CAPG, CAPN1, CAPN1-AS1, CAPN10, CAPN10-DT, CAPN12, CAPN14, CAPN15, CAPN2, CAPN5,
CAPN7, CAPNS1, CAPRIN1, CAPRIN2, CAPS2, CAPZA1, CAPZA2, CAPZB, CARD10, CARD11, CARD14, CARD19, CARD8, CARD9, CARF, CARHSP1, CARHSP1-DT, CARM1, CARMIL1, CARMIL2, CARMIL3, CARNMT1, CARS1, CARS2, CARTPT,
CASC11, CASC2, CASC3, CASC9, CASD1, CASK, CASKIN2, CASP2, CASP3, CASP6, CASP7, CASP8, CASP8AP2, CASP9, CASR, CAST, CASTOR1, CASTOR2, CASTOR3P, CASZ1, CAT, CATIP-AS1, CATSPER2P1, CATSPERD, CATSPERE,
CATSPERG, CAV1, CAV2, CAV2-DT, CAVIN1, CBARP, CBFA2T2, CBFB, CBL, CBLB, CBLL1, CBLL1-AS1, CBLN1, CBLN2, CBLN3, CBR1, CBR3-AS1, CBR4, CBX1, CBX2, CBX3, CBX3P2, CBX4, CBX5, CBX6,
CBX7, CBX8, CBY1, CC2D1A, CC2D1B, CC2D2B, CCAR1, CCAR2, CCBE1, CCDC102A, CCDC102B, CCDC106, CCDC107, CCDC110, CCDC112, CCDC117, CCDC12, CCDC120, CCDC121, CCDC122, CCDC124, CCDC125, CCDC126, CCDC127, CCDC13,
CCDC134, CCDC136, CCDC137, CCDC138, CCDC14, CCDC144CP, CCDC146, CCDC148, CCDC149, CCDC15, CCDC150, CCDC157, CCDC159, CCDC162P, CCDC163, CCDC169, CCDC169-SOHLH2, CCDC170, CCDC171, CCDC174, CCDC175, CCDC177, CCDC178, CCDC18, CCDC181,
CCDC183, CCDC184, CCDC185, CCDC186, CCDC191, CCDC194, CCDC24, CCDC25, CCDC28A, CCDC28A-AS1, CCDC28B, CCDC3, CCDC30, CCDC32, CCDC33, CCDC34, CCDC38, CCDC39-AS1, CCDC40, CCDC42, CCDC43, CCDC47, CCDC51, CCDC57, CCDC59,
CCDC6, CCDC60, CCDC61, CCDC62, CCDC63, CCDC66, CCDC68, CCDC69, CCDC7, CCDC71, CCDC71L, CCDC74A, CCDC74B, CCDC77, CCDC81, CCDC82, CCDC83, CCDC85C, CCDC86, CCDC87, CCDC88A, CCDC88B, CCDC88C, CCDC88C-DT, CCDC9,
CCDC90B, CCDC91, CCDC92, CCDC92B, CCDC93, CCDC97, CCDC9B, CCER1, CCER2, CCHCR1, CCK, CCKBR, CCL2, CCL27, CCM2, CCM2L, CCN1, CCN2, CCN3, CCN4, CCN5, CCNA2, CCNB1, CCNB2, CCNB3,
CCNC, CCND1, CCND3, CCND3P1, CCNDBP1, CCNE1, CCNE2, CCNF, CCNG1, CCNG2, CCNH, CCNI, CCNI2, CCNJ, CCNJL, CCNK, CCNL1, CCNL2, CCNO, CCNO-DT, CCNQ, CCNT1, CCNT2, CCNY, CCNYL1,
CCNYL2, CCP110, CCPG1, CCR10, CCS, CCSAP, CCSER1, CCSER2, CCT2, CCT3, CCT4, CCT5, CCT6A, CCT6B, CCT6P1, CCT6P3, CCT7, CCT8, CCZ1, CCZ1B, CCZ1P1, CD101-AS1, CD109, CD109-AS1, CD151,
CD164, CD19, CD200, CD22, CD24, CD247, CD27-AS1, CD274, CD276, CD2AP, CD2BP2, CD300LG, CD302, CD320, CD38, CD40, CD44, CD44-DT, CD46, CD46P1, CD47, CD5, CD55, CD58, CD59,
CD6, CD63, CD63-AS1, CD68, CD70, CD72, CD81, CD82, CD83, CD9, CD99, CD99L2, CD99P1, CDA, CDADC1, CDAN1, CDC123, CDC14A, CDC14B, CDC16, CDC20, CDC20-DT, CDC20B, CDC23, CDC25A,
CDC25B, CDC25C, CDC26, CDC27, CDC34, CDC37, CDC37L1, CDC37L1-DT, CDC40, CDC42, CDC42BPA, CDC42BPB, CDC42BPG, CDC42EP1, CDC42EP2, CDC42EP3, CDC42EP4, CDC42SE1, CDC42SE2, CDC45, CDC50A, CDC5L, CDC6, CDC7, CDC73,
CDCA2, CDCA3, CDCA4, CDCA5, CDCA7, CDCA7L, CDCA8, CDH1, CDH13-AS2, CDH18, CDH2, CDH20, CDH23, CDH24, CDH4, CDH5, CDH6, CDH8, CDHR2, CDHR3, CDIN1, CDIP1, CDIPT, CDIPTOSP, CDK1,
CDK10, CDK11A, CDK11B, CDK12, CDK13, CDK16, CDK17, CDK18, CDK19, CDK2, CDK20, CDK2AP1, CDK2AP2, CDK3, CDK4, CDK5, CDK5R1, CDK5R2, CDK5RAP1, CDK5RAP2, CDK5RAP3, CDK6, CDK6-AS1, CDK7, CDK8,
CDK9, CDKAL1, CDKL1, CDKL2, CDKL3, CDKL5, CDKN1A, CDKN1B, CDKN1C, CDKN2AIP, CDKN2C, CDKN2D, CDKN3, CDNF, CDON, CDONP1, CDPF1, CDR2, CDR2-DT, CDR2L, CDRT15P3, CDS1, CDS2, CDSN, CDT1,
CDV3, CDYL, CDYL2, CEACAM1, CEACAM16, CEACAM16-AS1, CEACAM19, CEACAM6, CEACAM7, CEBPA, CEBPA-DT, CEBPD, CEBPG, CEBPZ, CEBPZOS, CELF1, CELF2, CELF4, CELF5, CELF6, CELSR1, CELSR2, CELSR3, CEMIP, CEMIP2,
CEMP1, CENATAC, CEND1, CENPA, CENPB, CENPBD1P, CENPC, CENPCP1, CENPE, CENPF, CENPH, CENPI, CENPK, CENPL, CENPM, CENPN, CENPO, CENPP, CENPQ, CENPS, CENPS-CORT, CENPT, CENPU, CENPV, CENPW,
CENPX, CEP104, CEP120, CEP126, CEP128, CEP131, CEP135, CEP15, CEP152, CEP162, CEP164, CEP170, CEP170B, CEP19, CEP192, CEP20, CEP250, CEP290, CEP295, CEP350, CEP41, CEP43, CEP44, CEP55, CEP57

Factor: CRTC2 (CREB regulated transcription coactivator 2)
